GO term: SAGA-type complex
Species: Macaca mulatta
Database: Gene Ontology annotations
Description: A histone acetyltransferase complex that acetylates nucleosomal histones H2B, H3, or H4 and is required for the expression of a subset of Pol II-transcribed genes. This complex includes the acetyltransferases GCN5/KAT2A or PCAF/KAT2B, several proteins of the ADA, SGF and SPT families, and several TBP-associate proteins (TAFs).
Identifier: GO:0070461
Synonyms: SAGA family complex
Parent terms: is a histone acetyltransferase complex
Child terms with annotated genes: SAGA complex (19); transcription factor TFTC complex (14); SLIK (SAGA-like) complex (2); ATAC complex (16)
Aspect: cellular component
Evidence codes: IBA biological aspect of ancestor; IEA electronic annotation

Genes annotated directly (2):
- TADA2B (transcriptional adaptor 2B): part of, IBA; IEA
- TADA2A (transcriptional adaptor 2A): part of, IBA

Genes annotated directly: part of, IEA (5):
ATXN7L3 ENY2 SGF29 SUPT20H TADA1

Further genes annotated to more specific terms (32):
- A0A1D5QCD4
- AK6 (adenylate kinase 6)
- DR1 (down-regulator of transcription 1)
- FNBP1L (formin binding protein 1 like)
- G7N316
- KAT14 (lysine acetyltransferase 14)
- KAT2A (lysine acetyltransferase 2A)
- KAT2B (lysine acetyltransferase 2B)
- LOC100429227 (transcription factor SPT20 homolog-like 2)
- MAP3K7 (mitogen-activated protein kinase kinase kinase 7)
- MBIP (MAP3K12 binding inhibitory protein 1)
- POLE3 (DNA polymerase epsilon 3, accessory subunit)
- POLE4 (DNA polymerase epsilon 4, accessory subunit)
- SUPT3H (SPT3 homolog, SAGA and STAGA complex component)
- SUPT7L (SPT7 like, STAGA complex subunit gamma)
- TADA3 (transcriptional adaptor 3)
- TAF10 (TATA-box binding protein associated factor 10)
- TAF12 (TATA-box binding protein associated factor 12)
- TAF2 (TATA-box binding protein associated factor 2)
- TAF4 (TATA-box binding protein associated factor 4)
- TAF5 (TATA-box binding protein associated factor 5)
- TAF5L (TATA-box binding protein associated factor 5 like)
- TAF6 (TATA-box binding protein associated factor 6)
- TAF6L (TATA-box binding protein associated factor 6 like)
- TAF7 (TATA-box binding protein associated factor 7)
- TAF9 (TATA-box binding protein associated factor 9)
- TAF9B (TATA-box binding protein associated factor 9b)
- TRRAP (transformation/transcription domain associated protein)
- USP22 (ubiquitin specific peptidase 22)
- WDR5 (WD repeat domain 5)
- YEATS2 (YEATS domain containing 2)
- ZZZ3 (zinc finger ZZ-type containing 3)
